restless legs syndrome
Homo sapiens, Harmonizome dataset GAD Gene-Disease Associations

A central nervous system disease characterized by throbbing, pulling creeping or other unpleasant sensations in the legs and the irresistible urge to move them. (Human Disease Ontology, DOID_0050425)

Set type: disease
Association: gene-disease associations curated from genetic association studies
Measurement: genetic association by data aggregation from genome-wide association and other genetic association studies

Genes (15):
- ATXN1 (ataxin 1)
- ATXN2 (ataxin 2)
- ATXN3 (ataxin 3)
- ATXN7 (ataxin 7)
- BTBD9 (BTB domain containing 9)
- CACNA1A (calcium voltage-gated channel subunit alpha1 A)
- COMT (catechol-O-methyltransferase)
- MAOA (monoamine oxidase A)
- MAOB (monoamine oxidase B)
- MAP2K5 (mitogen-activated protein kinase kinase 5)
- MEIS1 (Meis homeobox 1)
- NOS1 (nitric oxide synthase 1)
- PTPRD (protein tyrosine phosphatase receptor type D)
- SKOR1 (SKI family transcriptional corepressor 1)
- TBP (TATA-box binding protein)
